# (4S)-4-hydroxy-2-oxoglutarate aldolase activity

Organism: Xenopus laevis
Source: Gene Ontology annotations
Aspect: molecular function
Evidence codes: IEA electronic annotation

Catalysis of the reaction:(4S)-4-hydroxy-2-oxoglutarate = pyruvate + glyoxylate. Specific for the (4S) enantiomer of 4-hydroxy-2-oxoglutarate.

Genes annotated directly (1):
- hoga1.L (4-hydroxy-2-oxoglutarate aldolase 1 L homeolog): enables, IEA

Identifier: GO:0106009
Parent terms: is a oxo-acid-lyase activity
